# cytochrome complex assembly

Organism: Pseudomonas aeruginosa PAO1
Source: Gene Ontology annotations
Aspect: biological process
Evidence codes: IBA biological aspect of ancestor; IEA electronic annotation

The aggregation, arrangement and bonding together of a cytochrome complex. A cytochrome complex is a protein complex in which at least one of the proteins is a cytochrome, i.e. a heme-containing protein involved in catalysis of redox reactions.

Genes annotated directly (4):
- sdhD (succinate dehydrogenase subunit D): involved in, IBA
- PA0953 (thioredoxin): involved in, IBA
- ccmG (cytochrome c-type biogenesis protein CcmG): involved in, IEA; IBA
- PA2477 (thiol:disulfide interchange protein): involved in, IBA

Genes annotated directly: involved in, IEA (10):
ccmA, ccmB, ccmC, ccmE, ccmF, ccmH, dipZ, PA1478, PA2478, PA3747

Identifier: GO:0017004
Parent terms: is a protein-containing complex assembly
